Organism: Drosophila melanogaster
Source: FlyBase gene groups

Members (10):
btsz, Esyt2, Rph, Syt1, Syt12, Syt14, Syt4, Syt7, Sytalpha, Sytbeta

Gene group: Synaptotagmins & synaptotagmin-like proteins (SYT)
Identifier: FBgg0000083
